# ZNF676 (zinc finger protein 676)

Organism: Homo sapiens
Source: ChEA3, ARCHS4 co-expression library
Content: the 300 genes whose expression follows the factor's most closely across public RNA-seq samples

Co-expressed genes (300):
ZNF729, ZNF208, ZNF728, FGF4, NLRP7, NLRP2, ZNF98, ZNF723, DNMT3L, KHDC1L, VN1R87P, ALPG, DNAJC15, BRDT, ZFP42, TRIM60, BEND4, KLRG2, FOXR1, DPPA2, NANOG, ABHD12B, PRDM14, TET1, WDHD1,
ZNF735, DPPA3P2, DPPA3, USP28, PRAMEF18, DAZL, PRAMEF19, FAM151A, ZNF560, PDCL3, OR4C45, ZNF876P, ZNF849P, C1DP2, DCAF4L2, TRIM75, NANOGP8, SOX15, HDGFL1, RBM46, ZNF486, REST, KHDC3L, TRIM71, RNF17,
LUZP4, ZNF257, FOXI3, VN1R85P, BIK, C13orf42, BRWD3, ZNF679, DPPA4, DPRX, ZNF90, RBPMS2, SEMA6A, ZNF99, ESRP1, DUXA, KHDC1P1, APELA, TENT5B, PRAMEF22, HHLA1, NDUFAB1, CYP2S1, ZNF534, BNIP3P30,
ZNF732, TRIML2, CSE1L, ZSCAN5B, PRSS41, UTF1, HORMAD1, RPL39L, TPRX2, GIP, FAM162B, MRPL32P1, SLC7A3, PRAMEF5, PRDX1, L1TD1, NANOGP1, ZNF43, PDPN, LIN28B, TPRX1, PRAMEF4, MSH2, POU5F1, ANKRD18CP,
PRR23B, BNIP3P17, DDIAS, DUXB, MYBL2, MSH6, CEBPZ, PRAMEF15, NAA11, DDX43, ZNF734P, TRIM61, ZNF675, TRIM6, ZNF492, FMR1NB, ZNF850, C1DP4, ARGFX, MRS2, CCNE1, DPPA5, TEAD4, TPTE, ZYG11A,
BECN2, UBTFL3, SALL4, LARP1B, HAVCR1, SMC3, PHKA1, AGO1, ZNF826P, ZNF626, SSX4, SSX4B, HELLS, PRAMEF6, MTA3, ZNF93, PRAMEF25, PRAMEF11, ARFGEF1, TRIML1, SDF4, EPB41L5, HNRNPCL3, G2E3, RMND1,
SPIC, ZNF209P, AEBP2, TPTEP1, GFPT1, FXYD4, PPP1R9B, CNMD, DMRT1, CYCS, SNX5, RAB15, HYAL6P, ANKRD26P1, MAJIN, LRRK1, NANOGNB, F11R, TAF13, DCPH1, PAGE2B, TERF1, GLDC, CECR2, TSPY2,
ATG3, TSPY7P, ZNF280B, PSMA3, KLF17, FAM222B, BUB1B, PRAMEF17, NASP, ARHGAP42, ZSCAN4, LIN28A, ZNF695, TLE5, ARHGEF2, ATP11C, A4GALT, LEUTX, CALB1, PKN1, LARGE2, ZNF733P, PRAMEF9, TCP1, ZIM3,
YPEL2, USO1, VSIG10, OIP5, TJP1, CENPA, RAD51, SKA3, MIS18A, CLDN6, TEX15, OCLN, SSX2B, MAP7D1, CHPF2, COX7B2, ZNF736, GATA6, PPP1R18, INPP5F, MGA, GRID2, PRAMEF20, LYPLA1, JARID2,
CCNB1, TNRC18P1, TKTL1, SYCP2, ZNF649, ZNF280A, EHBP1L1, USP9X, MSN, MATR3, DLG3, STAT6, HERC5, SLC25A16, PAICSP7, TFCP2L1, UBTFL5, ARHGDIA, MBD3L2, SSX2, MPC1L, DLD, UGP2, ELOBP2, TMEM259,
HMGB3, AKT1, HIC2, ATAD3B, ATG5, MYO9B, ZNF681, CRIPTO, POTEC, RSL1D1, PPP6R1, PLAAT5, CDC42BPA, ZNF518A, TUBA3D, CCDC73, PDHA1, USP44, PTPN12, CCDC150P1, ERCC6L, KNOP1, MAEL, CHD3, TOPAZ1,
DNAJC5, VASH2, MTA2, MAGEB2, U2AF2, PRKACA, CKS1B, ZNF680, GPHA2, DCAF13, TLN1, SENP2, HMMR, SLCO4C1, PNLDC1, DNM2, GNB2, CCNC, DNMT3B, BTBD2, ZNF100, RIF1, TNFRSF1A, FBRS, IGHVII-44-2
